# venous tributary occlusion of retina

Organism: Homo sapiens
Source: Alliance of Genome Resources disease annotations
Evidence codes: IAGP association of genotype and phenotype; IEP expression pattern

An obstruction occurring within any of the branches of the central retinal vein.

Associated genes (1):
- SERPINF1 (serpin family F member 1): marker, IEP PMID:20714746

Shown not to apply (1):
- ITGA2 (integrin subunit alpha 2): not implicated, IAGP PMID:16157382

Identifier: DOID:13514
Synonyms: branch retinal occlusion; Branch Retinal Vein Occlusion; Branch retinal vein thrombosis; BRVO; BRVT; BVO
Parent terms: is a retinal vein occlusion; is a retinal vascular occlusion
